Structure: gonad
Species: Caenorhabditis elegans
Database: WormBase anatomy annotations
Description: organ producing either sperm or ova.
Identifier: WBbt:0005175
Parent terms: is a organ; part of reproductive tract; part of reproductive system
Child terms with annotated genes: hermaphrodite gonad (4000); somatic gonad (3495); male gonad (967); DTC (1214)
Further genes annotated only to more specific terms: 4317

Genes expressed here (223):
- adm-4: WBPaper00062614
- ajm-1: WBPaper00024262
- alg-1: WBPaper00034755
- apx-1: WBPaper00034675
- atl-1: WBPaper00004326
- atx-2: WBPaper00024364; WBPaper00027758
- baf-1: WBPaper00030942
- bar-1: WBPaper00003200
- bec-1: WBPaper00006070; WBPaper00026705
- cat-1: WBPaper00003348
- catp-8: WBPaper00060223
- cdc-25.2: WBPaper00049492
- cdc-48.1: WBPaper00035234
- cdk-4: WBPaper00003752
- ced-1: WBPaper00004503
- ceh-22: partial, WBPaper00044623
- cest-17: partial, WBPaper00024505
- cgh-1: WBPaper00004905
- chn-1: WBPaper00006537
- cle-1: WBPaper00004615
- clk-2 (Telomere length regulation protein clk-2): WBPaper00060878
- cpz-1: WBPaper00006379
- crh-1: WBPaper00005563
- cri-2: WBPaper00056623
- crld-1: WBPaper00055605
- csb-1: WBPaper00005346
- cul-2: WBPaper00003829
- cyb-1: WBPaper00035305
- cyb-3: WBPaper00035305
- cyd-1: WBPaper00003752
- cye-1: WBPaper00040600
- cyk-4: WBPaper00041936
- cyp-31A3: WBPaper00033072
- daf-12 (Nuclear hormone receptor HR3;Nuclear hormone receptor family member daf-12): WBPaper00004181
- daf-16: WBPaper00005025; WBPaper00029055; WBPaper00040810
- daf-2: WBPaper00040810
- daz-1: WBPaper00004290
- deb-1: partial, WBPaper00029138; WBPaper00056700
- dgn-1: WBPaper00057139
- din-1: WBPaper00024451
- dmd-3: WBPaper00031953
- dna-2: WBPaper00005745
- doxa-1: WBPaper00041607
- dsb-1: WBPaper00044072; WBPaper00044131
- dsb-2: WBPaper00044072
- egl-43: partial, WBPaper00028986
- emb-9: WBPaper00056581; WBPaper00056623
- eor-1 (C2H2-type domain-containing protein;Zinc finger protein): WBPaper00037946
- epi-1: WBPaper00006014
- eri-7: WBPaper00032178
- erl-1: WBPaper00040692
- F53E10.6: WBPaper00036040
- fkh-10: WBPaper00005730
- fkh-6: WBPaper00006485; WBPaper00055988
- fos-1: partial, WBPaper00026611
- ftt-2: WBPaper00002793
- fust-1: WBPaper00062110
- gap-2: WBPaper00003085
- gcy-28: WBPaper00027174
- gem-1: WBPaper00005281 | partial, WBPaper00032439
- gld-1: WBPaper00002610; WBPaper00040600
- glh-1: WBPaper00002611
- glh-2: WBPaper00002611
- glh-3: WBPaper00004229
- gon-1: WBPaper00003556
- gon-14 (HAT C-terminal dimerization domain-containing protein): WBPaper00026963
- gon-2 (LSDAT_euk domain-containing protein;Transient receptor potential channel): WBPaper00004647
- gon-4: partial, WBPaper00004450
- gpa-16: WBPaper00005822
- gpb-1 (Guanine nucleotide-binding protein subunit beta-1;WD_REPEATS_REGION domain-containing protein): WBPaper00002525
- gskl-1: partial, WBPaper00064117
- gskl-2: partial, WBPaper00064117
- gsp-2: WBPaper00005980; WBPaper00027758
- gst-37: WBPaper00031184
- him-5: WBPaper00040572
- hipr-1: WBPaper00005786
- his-24: WBPaper00004630
- hlh-2: WBPaper00028788 | uncertain, WBPaper00002826
- hsp-90: WBPaper00033089
- hut-1: WBPaper00032977
- ife-1: WBPaper00004940; WBPaper00059332
- ife-3: WBPaper00059332
- ifet-1: WBPaper00041859
- iff-1: partial, WBPaper00006466
- igcm-2: WBPaper00033047
- ima-3 (Importin subunit alpha-3): WBPaper00004711
- ins-23: WBPaper00053546
- irk-1: WBPaper00040701
- kat-1: WBPaper00003657 | uncertain, WBPaper00003657
- kgb-1 (GLH-binding kinase 1): WBPaper00046151
- kin-1: WBPaper00049941
- lat-1: WBPaper00035406
- let-502: WBPaper00003517
- let-60: WBPaper00003049
- let-721 (Electron transfer flavoprotein-ubiquinone oxidoreductase, mitochondrial): WBPaper00035219
- let-765: WBPaper00036029
- lgg-1: WBPaper00006070
- lin-25: partial, WBPaper00003330
- lin-26: WBPaper00002551 | partial, WBPaper00003169
- lin-7: WBPaper00060988
- lnkn-1: WBPaper00046064
- lst-1: WBPaper00044909
- lst-4: WBPaper00037878
- mbr-1 (Mblk-1-related factor 1): partial, WBPaper00026753
- mcm-4 (DNA replication licensing factor mcm-4): WBPaper00037904
- med-1: WBPaper00028492
- med-2: WBPaper00028492
- mei-2: WBPaper00066482
- mex-1: WBPaper00002661
- mig-17: WBPaper00004167; WBPaper00029367; WBPaper00044520
- mig-18 (Abnormal cell migration protein 18): WBPaper00044520
- mig-6: partial, WBPaper00033006
- mir-39: WBPaper00004927
- mir-61: WBPaper00032927
- mmad-1: uncertain, WBPaper00005281
- moe-3: WBPaper00005454
- mom-5: WBPaper00024672; WBPaper00027758
- nas-21: WBPaper00035910
- nck-1: WBPaper00038275
- nefr-1 (Protein kinase domain-containing protein): uncertain, WBPaper00058719
- nhl-2: WBPaper00055971
- nhr-23: WBPaper00003081
- nhr-25: WBPaper00004329 | partial, WBPaper00028371
- nhr-67: WBPaper00035106
- nid-1: WBPaper00056581 | partial, WBPaper00004414
- nkat-1 (Aminotransferase class I/classII large domain-containing protein): uncertain, WBPaper00046333
- nud-1: WBPaper00004895
- nuo-6 (NADH dehydrogenase): WBPaper00036109
- nyn-3: partial, WBPaper00064344
- oef-1: WBPaper00041419; WBPaper00053382
- ogr-2: WBPaper00056429
- oig-3
- oma-1: WBPaper00005454
- oma-2: WBPaper00005454
- ost-1: partial, WBPaper00005281
- paa-1: WBPaper00056278
- pal-1: WBPaper00045669
- par-4: WBPaper00003944
- par-5: WBPaper00002793
- pat-4: WBPaper00044579
- pat-9: WBPaper00041122
- pcm-1: WBPaper00032321
- pdk-1: WBPaper00003568
- peb-1: WBPaper00026629
- pes-1 (Forkhead box protein pes-1): WBPaper00037946
- pha-4: WBPaper00002565
- picd-1: WBPaper00064284
- png-1 (Peptide-N(4)-(N-acetyl-beta-glucosaminyl)asparagine amidase): WBPaper00035880
- pop-1: WBPaper00002330; WBPaper00002998; WBPaper00006440; 1 more
- pos-1: WBPaper00003382
- ppk-1: WBPaper00031242
- pqbp-1.1: WBPaper00032449
- prdx-2: WBPaper00032399
- prp-40: WBPaper00061804
- pzf-1: WBPaper00028788
- R04F11.5: WBPaper00006525; WBPaper00038444
- R155.3: WBPaper00056278
- rab-6.2: WBPaper00040563
- rad-51: WBPaper00006010
- rbx-1: WBPaper00006218
- rec-8: WBPaper00004722
- ret-1: WBPaper00005282
- rme-1: WBPaper00004718
- rme-2: WBPaper00006236
- rsp-3: WBPaper00004476
- ruvb-1: WBPaper00046064
- ruvb-2: WBPaper00046064
- sas-4: partial, WBPaper00005739
- sax-7: WBPaper00026686
- scc-3: WBPaper00006112
- sea-1: WBPaper00028788
- sel-10: WBPaper00053760
- set-1: WBPaper00005352
- sex-1: WBPaper00055608
- shc-1: WBPaper00032241
- sip-1: WBPaper00002615
- smp-1: WBPaper00005258
- spas-1: WBPaper00029440
- spd-2: WBPaper00013411
- spk-1: WBPaper00004476
- spn-4: WBPaper00005822
- srbc-58: WBPaper00006525; WBPaper00053510
- sur-5: partial, WBPaper00003142
- sygl-1: WBPaper00050253; WBPaper00044909
- syx-4: WBPaper00003608
- tag-52: WBPaper00034665
- tat-2: partial, WBPaper00040902
- tat-6: partial, WBPaper00062065
- tbb-2: WBPaper00006305; WBPaper00027758
- tbg-1: WBPaper00004452
- tbp-1: WBPaper00055938
- tcer-1: WBPaper00042071
- ten-1: WBPaper00032026
- tiam-1: WBPaper00034665
- timp-1: WBPaper00056623
- tni-1: WBPaper00006358
- top-1: WBPaper00004689
- top-3A: WBPaper00004118
- tra-1: WBPaper00005055; WBPaper00006485
- tsp-21: WBPaper00046810
- ttx-7: WBPaper00028886
- tyms-1: WBPaper00040804
- ubxn-1 (UBX domain-containing protein 1): WBPaper00037734
- ubxn-2: WBPaper00037734
- ubxn-3: WBPaper00037734
- unc-32: WBPaper00004601
- unc-59: WBPaper00058988
- upp-1: WBPaper00056278; WBPaper00035098
- vab-10: partial, WBPaper00005913
- vang-1: WBPaper00040810
- vav-1: partial, WBPaper00026850
- vha-5: partial, WBPaper00004601 | uncertain, WBPaper00004601
- vha-7: WBPaper00004601
- vit-2: WBPaper00048993
- vpr-1: WBPaper00040690
- vps-32.1: WBPaper00033139
- vps-35: WBPaper00027192
- W01B6.6: WBPaper00056278
- Y56A3A.22: WBPaper00061045
- zen-4: WBPaper00041936
- ztf-16: WBPaper00035549
- ztf-8: WBPaper00045881
- zyg-12: WBPaper00006310

Genes expressed here: WBPaper00006525 (24):
rpl-24, ddr-2, tag-123, F33H2.3, rpt-5, sftb-2, mai-2, rpt-2, tin-44, mboa-6, F23F1.5, mct-6, dhhc-4, snb-1, vps-37, tli-1, cnb-1, ccm-3, tag-96, larp-1, vps-52, rab-1, rund-1, rsp-8

Genes expressed here: WBPaper00041419 (8):
- ceh-14 (LIM/homeobox protein ceh-14)
- ham-1 (Stork-head box protein ham-1)
- his-42 (Histone H3)
- hmg-3 (FACT complex subunit ssrp1-B)
- lsy-27 (Zinc finger protein lsy-27)
- spc-1 (Spectrin alpha chain)
- syp-1 (uncharacterized protein)
- syp-2 (Biogenesis of lysosome-related organelles complex 1 subunit 1)

Genes expressed here: WBPaper00001497 (4):
hsp-16.1, hsp-16.2, hsp-16.41, hsp-16.48

Genes expressed here: WBPaper00005281 (4):
esyt-2, mdt-28, F57C9.4, snrp-200

Genes expressed here: WBPaper00005457 (7):
- snr-1 (Small nuclear ribonucleoprotein Sm D3)
- snr-2 (putative small nuclear ribonucleoprotein-associated protein B)
- snr-3 (Sm domain-containing protein;putative small nuclear ribonucleoprotein Sm D1)
- snr-4 (putative small nuclear ribonucleoprotein Sm D2)
- snr-5 (putative small nuclear ribonucleoprotein F)
- snr-6 (putative small nuclear ribonucleoprotein E)
- snr-7 (putative small nuclear ribonucleoprotein G)

Genes expressed here: WBPaper00024952 (4):
- nfya-2 (Nuclear transcription factor Y subunit nfya-2)
- nfyc-1 (Nuclear transcription factor Y subunit nfyc-1)
- nfyb-1 (Nuclear transcription factor Y subunit nfyb-1)
- nfya-1 (Nuclear transcription factor Y subunit nfya-1)

Genes expressed here: WBPaper00027758 (37):
- akap-1 (KH domain-containing protein akap-1;Tudor domain-containing protein)
- C17H12.2 (Mab-21 domain-containing protein)
- car-1 (Protein LSM14 homolog car-1)
- ced-9 (Apoptosis regulator ced-9)
- chdh-1 (Glucose-methanol-choline oxidoreductase N-terminal domain-containing protein)
- cht-1 (putative endochitinase)
- cogc-5 (Conserved oligomeric Golgi complex subunit 5)
- ctsa-1.1 (Serine carboxypeptidase ctsa-1.1)
- dgk-4 (Diacylglycerol kinase)
- dpl-1 (Transcription factor dpl-1)
- efl-1 (E2F/DP family winged-helix DNA-binding domain-containing protein)
- F44E7.4 (Insulin-degrading enzyme)
- F53H1.4 (PHD-type domain-containing protein)
- F53H2.3 (WW domain-containing protein)
- gsox-1 (C2H2-type domain-containing protein)
- H05L14.2 (RING-type E3 ubiquitin transferase)
- his-48 (putative histone H2B 4)
- hsp-25 (SHSP domain-containing protein)
- ifg-1 (MIF4G domain-containing protein)
- kca-1 (Kinesin Cargo Adaptor)
- lea-1 (Plant Late Embryo Abundant (LEA) related)
- let-711 (CCR4-NOT transcription complex subunit let-711)
- mpk-1 (Mitogen-activated protein kinase mpk-1)
- ntl-9 (CCR4-NOT transcription complex subunit 9)
- ppm-1.G (Protein phosphatase ppm-1.G)
- rab-11.1 (Ras-related protein rab-11.1)
- rbm-26 (C3H1-type domain-containing protein;RRM domain-containing protein)
- rnr-2 (Ribonucleoside-diphosphate reductase small chain)
- slfl-5 (Tr-type G domain-containing protein)
- snpc-1.3 (SNAPc (Small Nuclear RNA Activating Complex) homolog)
- sti-1 (Stress-induced-phosphoprotein 1)
- tbh-1 (Tyramine beta-hydroxylase)
- tres-1 (Treslin STD domain-containing protein)
- unc-50 (Protein unc-50)
- vps-11 (Vacuolar protein sorting-associated protein 11 homolog)
- Y49G5B.1 (Activin_recp domain-containing protein)
- zyg-8 (Serine/threonine-protein kinase zyg-8)

Genes expressed here: WBPaper00029055 (11):
- ceh-85 (pseudo)
- W08E12.7 (Peptidase M24 domain-containing protein)
- ztf-17 (Zinc finger transcription factor family protein 17)
- duxl-1 (Homeobox domain-containing protein)
- ldb-1 (LIM domain-binding protein 1;LIM interaction domain-containing protein)
- T07F8.4 (ELM2 domain-containing protein)
- nhr-207 (Nuclear receptor)
- zip-4 (Transcription factor zip-4)
- lin-31 (Protein lin-31)
- sdz-12 (Zinc finger protein sdz-12)
- ceh-39 (Homeobox protein ceh-39)

Genes expressed here: WBPaper00045691 (5):
- inx-14 (Innexin-14)
- inx-21 (Innexin)
- inx-22 (Innexin)
- inx-8 (Innexin-8)
- inx-9 (Innexin)

Genes expressed here: WBPaper00049723 (5):
- atg-4.2 (Cysteine protease atg-4.2)
- cul-4 (Cullin-4)
- him-14 (MutS protein homolog him-14)
- mbk-2 (Dual specificity tyrosine-phosphorylation-regulated kinase mbk-2)
- set-6 (Histone-lysine N-methyltransferase set-6)

Genes expressed here: WBPaper00050094 (18):
- acl-1 (Putative 1-acyl-sn-glycerol-3-phosphate acyltransferase acl-1)
- aldo-1 (Fructose-bisphosphate aldolase 1)
- asb-2 (ATP synthase F(0) complex subunit B2, mitochondrial)
- cdk-11.2 (Cyclin-dependent kinase 11.2)
- ceh-20 (Homeobox protein ceh-20)
- F23B2.7 (uncharacterized protein)
- F36D3.1 (AUDH_Cupin domain-containing protein)
- gpd-3 (Glyceraldehyde-3-phosphate dehydrogenase 3)
- hrg-13 (Heme Responsive Gene)
- lin-15A (Protein lin-15A)
- lsy-2 (Zinc finger protein lsy-2)
- nkat-3 (Aminotransferase class I/classII large domain-containing protein)
- pak-1 (Serine/threonine-protein kinase pak-1)
- pmk-3 (Mitogen-activated protein kinase pmk-3;mitogen-activated protein kinase)
- pqn-65 (Prion-like-(Q/N-rich)-domain-bearing protein)
- qdpr-1 (Dihydropteridine reductase)
- ucr-2.1 (Peptidase_M16 domain-containing protein)
- utx-1 (JmjC domain-containing protein)

Genes expressed here: partial, WBPaper00029055 (4):
nhr-213 unc-62 ceh-79 ceh-18

Genes expressed here: partial, WBPaper00029138 (10):
act-1 act-2 act-3 act-4 act-5 myo-3 pat-3 unc-15 unc-52 unc-89
